Relations of Homo sapiens ZNF276 in MSigDB transcription factor motif sets, through Pathway Commons

ZNF276 has its expression controlled by ELF2; ETS2.